Organism: Homo sapiens
Source: Probes & Drugs

Targets (11):
- DHCR24 (24-dehydrocholesterol reductase): inhibitor; biochemical pActivity 5.85
- GAK (cyclin G associated kinase): biochemical pActivity 6.66
- KCNH2 (potassium voltage-gated channel subfamily H member 2): cellular pActivity 5.13
- LCK (LCK proto-oncogene, Src family tyrosine kinase): biochemical pActivity 4.9
- MAPK14 (mitogen-activated protein kinase 14): biochemical pActivity 5.29
- NQO1 (NAD(P)H quinone dehydrogenase 1): inhibitor; biochemical pActivity 5.83
- PLK1 (polo like kinase 1): inhibitor; biochemical pActivity 5.72
- RIPK2 (receptor interacting serine/threonine kinase 2): biochemical pActivity 8.7
- RIPK3 (receptor interacting serine/threonine kinase 3): inhibitor; biochemical pActivity 5.76
- TGFBR1 (transforming growth factor beta receptor 1): biochemical pActivity 5.5
- TP53RK (TP53 regulating kinase): inhibitor; biochemical pActivity 5.72

Compound: GSK583
